# Naive T(Th0) cell, Bone marrow, Melanoma

Organism: Mus musculus
Source: CellMarker 2.0
Tissue: Bone marrow
Condition: Melanoma

Marker genes (1):
- Sell (selectin, lymphocyte): reported as CD62L; experiment (PMID 30721153)

Cell Ontology: CL:0000898
Papers: MicroRNA-155 coordinates the immunological landscape within murine melanoma and correlates with immunity in human cancers. JCI insight 2019 (PMID 30721153)
